Organism: Homo sapiens
Source: Comparative Toxicogenomics Database

Marker or mechanism genes (14):
- BDNF (brain derived neurotrophic factor): PMID 14708030
- PVALB (parvalbumin): PMID 14708030
- NTRK1 (neurotrophic receptor tyrosine kinase 1): PMID 14708030
- GRIN1 (glutamate ionotropic receptor NMDA type subunit 1): PMID 14708030
- HTR2A (5-hydroxytryptamine receptor 2A): PMID 14708030
- CPLX2 (complexin 2): PMID 14708030
- CPLX1 (complexin 1): PMID 14708030
- NR3C1 (nuclear receptor subfamily 3 group C member 1): PMID 14708030
- HTR1B (5-hydroxytryptamine receptor 1B): PMID 14708030
- RBM12 (RNA binding motif protein 12): PMID 28628109
- AVP (arginine vasopressin): PMID 3567260
- SNAP25 (synaptosome associated protein 25): PMID 14708030
- DRD5 (dopamine receptor D5): PMID 14708030
- SELENBP1 (selenium binding protein 1): PMID 18163446

Disease: Psychotic Disorders
Identifier: MESH:D011618
